Organism: Homo sapiens
Source: Probes & Drugs

Targets (7):
- FTL (ferritin light chain): biochemical pActivity 4.25
- TSHR (thyroid stimulating hormone receptor): biochemical pActivity 4.7
- MAPK1 (mitogen-activated protein kinase 1): biochemical pActivity 4.6
- MAPT (microtubule associated protein tau): biochemical pActivity 4.8
- AMPC: biochemical pActivity 4.0
- TGR: biochemical pActivity 4.35
- LMNA (lamin A/C): biochemical pActivity 4.85

Compound: PD226862
